# LAMP5+ CA1+ Layer 1-6 GABAergic Neuron CL0000617

Organism: Homo sapiens
Source: Enrichr library Azimuth Cell Types 2021
Set type: marker genes of a cell type
Resource: https://azimuth.hubmapconsortium.org/

Genes (10):
- CA8 (carbonic anhydrase 8 (inactive))
- SFRP1 (secreted frizzled related protein 1)
- TAC1 (tachykinin precursor 1)
- HS3ST4 (heparan sulfate-glucosamine 3-sulfotransferase 4)
- OPCML (opioid binding protein/cell adhesion molecule like)
- LAMP5 (lysosome associated membrane protein 5)
- KIRREL1 (kirre like nephrin family adhesion molecule 1)
- CA1 (carbonic anhydrase 1)
- NOS1 (nitric oxide synthase 1)
- PRKG1 (protein kinase cGMP-dependent 1)
